Relations of Homo sapiens DEFB114 in curated interaction databases, through Pathway Commons

DEFB114 interacts with CRYBG1 (BioGRID) [PMID 33961781]; SRC (BioGRID) [PMID 33961781].